# hsa-miR-296-5p

Organism: Homo sapiens
Source: DIANA-TarBase v9

Targets supported by ELISA, Luciferase Reporter Assay, qPCR (1):
- SERPINA1 (serpin family A member 1)

Targets supported by HITS-CLIP (20):
PNMA8A CDH12 CX3CL1 ABHD2 SUPT6H GDI1 ZNF354C ARHGAP32 PUM2 VKORC1L1 ENSG00000272410 ACTN1 PRDX1 CDH6 PIM3 LIG3 TNR MDM2 BAG6 NAV1

Targets supported by HITS-CLIP, PAR-CLIP (1):
TATDN2

Targets supported by Luciferase Reporter Assay (1):
- IKBKE (inhibitor of nuclear factor kappa B kinase subunit epsilon)

Targets supported by Luciferase Reporter Assay, Western Blot, qPCR (1):
- PIN1 (peptidylprolyl cis/trans isomerase, NIMA-interacting 1)

Targets supported by Microarrays (2):
SLC13A5, CARD14

Targets supported by Microarrays, qPCR (2):
- TBCA (tubulin folding cofactor A)
- MRPS14 (mitochondrial ribosomal protein S14)

Targets supported by PAR-CLIP (26):
- AKAP10 (A-kinase anchoring protein 10)
- CPSF7 (cleavage and polyadenylation specific factor 7)
- DCAF7 (DDB1 and CUL4 associated factor 7)
- GET3 (guided entry of tail-anchored proteins factor 3, ATPase)
- GSK3B (glycogen synthase kinase 3 beta)
- HNRNPL (heterogeneous nuclear ribonucleoprotein L)
- IRF1 (interferon regulatory factor 1)
- IRF4 (interferon regulatory factor 4)
- KCTD12 (potassium channel tetramerization domain containing 12)
- KLHDC4 (kelch domain containing 4)
- MT-ND6 (mitochondrially encoded NADH dehydrogenase 6)
- NFKB1 (nuclear factor kappa B subunit 1)
- PFN1 (profilin 1)
- SLC7A5 (solute carrier family 7 member 5)
- SON (SON DNA and RNA binding protein)
- SUCO (SUN domain containing ossification factor)
- TIMM13 (translocase of inner mitochondrial membrane 13)
- TNFRSF12A (TNF receptor superfamily member 12A)
- TUBA1C (tubulin alpha 1c)
- WDR36 (WD repeat domain 36)
- WDR6 (WD repeat domain 6)
- WIPF1 (WAS/WASL interacting protein family member 1)
- YBX1 (Y-box binding protein 1)
- YES1 (YES proto-oncogene 1, Src family tyrosine kinase)
- ZCCHC3 (zinc finger CCHC-type containing 3)
- ZFX (zinc finger protein X-linked)

Targets supported by PAR-CLIP, qCLASH (1):
EEF2

Targets supported by Western Blot (1):
- CCND1 (cyclin D1)

Targets supported by qCLASH (27):
CHD3, PHF1, ACAP2, BMF, C2CD3, PHLDA1, CAND1, PARD3, TMEM256-PLSCR3, REEP3, UQCRC1, TBC1D2B, YTHDF1, RETREG3, YIPF6, GTF2F1, TIMP2, MRPS16, GABARAPL1, HIC1, VAT1L, MTA2, PANK3, MAZ, FOSL2,
SEC14L2, RSL24D1
